Organism: Macaca mulatta
Source: Gene Ontology annotations
Aspect: molecular function
Evidence codes: ISS sequence or structural similarity

Genes annotated directly (1):
- GPER1: enables, ISS

GO term: G protein-coupled estrogen receptor activity
Combining with estrogen and transmitting the signal across the membrane by activating an associated G-protein; promotes the exchange of GDP for GTP on the alpha subunit of a heterotrimeric G-protein complex.
Identifier: GO:0038054
Synonyms: G-protein coupled estrogen receptor activity
Parent terms: is a G protein-coupled receptor activity
